# OACM5.1 C

Organism: Homo sapiens
Source: Enrichr library DepMap WG CRISPR Screens Broad CellLines 2019
Set type: genes whose CRISPR knockout reduces the fitness of a cancer cell line
Resource: https://depmap.org/

Genes (339):
AAAS, ABCB10, ABCG1, ABT1, ACOT12, ACTL7A, ACTR5, ADK, ADSS2, AHCYL1, ALAD, ALAS1, ANKRD11, ANKS6, APC, ARHGEF7, ARID4B, ARMC5, ASPM, ATP2B1, BIRC6, BOLA2, BPTF, BRD8, BSG,
BTG1, C19orf25, C8orf33, CA5A, CAD, CAND1, CCDC51, CCDC78, CD2BP2, CDCA3, CDH5, CDK12, CDS2, CDYL, CENPP, CEP152, CEP250, CEP55, CEP68, CHLSN, CIT, CLK2, COA5, COQ5, COQ7,
CORO6, COX10, COX11, COX19, COX6A1, COX6B1, COXFA4, CPAMD8, CS, CTC1, CYP4F11, DAZAP1, DCAF5, DCAF6, DDN, DDX17, DDX19B, DDX28, DMRTA2, DNAJA1, DNAJB6, DNTTIP1, DPPA2, DPPA3, EAF1,
EAPP, EED, EEF1E1, EGLN1, EP300, EPC1, EPC2, ESPN, EXOC2, EXT2, FBXO11, FBXO28, FCGR1BP, FDX1, FECH, FPGS, FRG1, FURIN, GABPB1, GATC, GCSH, GFPT1, GLS, GOLGA6L6, GOLGA8N,
GOLGA8R, GOT2, GPBP1, GPI, GPX2, GTF2H2, GTF2I, GTF3C3, H1-4, H2AC14, H2AC18, H2BC10, H2BC15, H2BC18, HCRTR1, HDAC1, HMBS, HNRNPA1L2, HOMER3, HSD11B1L, IBA57, IER3IP1, IFNLR1, IGSF3, IHO1,
INO80B, IPPK, IRS2, ISYNA1, KCNA10, KEAP1, KIF18B, KIF2C, KLF16, KMT2D, KMT5A, KPNA2, KPNA6, KRT17, KRTAP9-2, KRTAP9-4, LAMTOR1, LCE1E, LEMD2, LIAS, LINC02875, LIPT1, LSM10, LST1, LUC7L2,
MALSU1, MAPK14, MAPK3, MAPRE1, MARCHF5, MAST3, MCRS1, MEN1, MEX3A, MIMS1, MINDY1, MINDY2, MRM2, MRPL1, MRPL22, MRPL23, MRPL24, MRPL30, MRPL37, MRPL46, MRPL47, MRPL51, MRPS15, MRPS17, MRPS2,
MSL1, MT2A, MTERF4, MXRA7, MYLK2, MZF1, NAMPT, NBPF15, NCLN, NCOR1, NDUFA5, NDUFB3, NDUFB7, NDUFB9, NDUFS1, NDUFS8, NISCH, NOA1, NPIPA5, NPIPB5, NPIPB6, NR2C2, NSUN4, NXT1, OGDH,
OGFR, OPA1, OR2A1, PAICS, PARN, PDE12, PDGFRA, PDS5A, PDZK1IP1, PGP, PGPEP1, PIAS1, PIGH, PIGO, PIGS, PIK3CA, PLEKHN1, POLR1G, POTEH, PPCDC, PPCS, PRAMEF17, PRKAR1A, PRUNE1, PSAT1,
PSG8, PSMB10, PSMD9, PSME2, PSMF1, PSPC1, PTTG1, RAB11FIP4, RAB4A, RAC3, RAD1, RASL10A, RBFA, RBM4, RBX1, REXO2, RFFL, RFK, RFWD3, RHEB, RIF1, RIPK3, RMND1, RNASEH2A, RND1,
RNF123, RPIA, RSPH10B2, SACK1C, SAP130, SET, SGPP1, SIVA1, SLC16A1, SLC16A6, SLC20A1, SLC25A1, SLC25A13, SLC25A22, SLC30A9, SLC38A2, SLC3A2, SLC4A5, SLC4A7, SLC7A1, SLX1A, SMAGP, SMARCA4, SMARCA5, SMARCD1,
SMG8, SMUG1, SNAP29, SNRPA, SPAG5, SPDYE1, SPPL2C, ST13, ST20, STK11, STN1, SUDS3, SURF4, SYT15, TAF1A, TBC1D29P, TEAD3, TEFM, TEPSIN, TIGD1, TM7SF2, TMEM127, TMEM161B, TMEM82, TMEM97,
TNFRSF12A, TPK1, TRERF1, TRMT10C, TRNP1, TROAP, TSPYL1, TSSK4, TUBD1, TUFM, TWF1, UAP1, UBE2J2, UBE4B, UCHL5, UMPS, USE1, USP14, USP6, UTP6, UXS1, VPS16, VPS4A, WBP1L, WDR59,
WDR83OS, WSB1, WSB2, XYLT2, YME1L1, YWHAZ, ZBTB7A, ZC3H10, ZC3H3, ZDHHC22, ZNF133, ZNF335, ZNF506, ZNF629
